GO term: protein tyrosine/threonine phosphatase activity
Species: Aspergillus nidulans FGSC A4
Database: Gene Ontology annotations
Description: Catalysis of the reactions: protein threonine phosphate + H2O = protein threonine + phosphate; and protein tyrosine phosphate + H2O = protein tyrosine + phosphate.
Identifier: GO:0008330
Parent terms: is a phosphoprotein phosphatase activity
Aspect: molecular function
Evidence codes: IBA biological aspect of ancestor

Genes annotated directly (1):
- dspD (protein msgA): enables, IBA
